microRNA set: CTB-131B5.4
Species: Homo sapiens
Database: miEAA, NPInter mature

microRNAs (1):
- hsa-miR-106a-3p
